Organism: Homo sapiens
Source: miEAA, miRPathDB GO Biological process mature

microRNAs (2):
hsa-let-7g-3p, hsa-miR-125a-5p

microRNA set: natural killer cell chemotaxis
